# hsa-miR-302c

Organism: Homo sapiens
Source: Harmonizome dataset TargetScan Predicted Conserved microRNA Targets
Set type: microRNA
Association: target gene-microRNA associations predicted using conserved miRNA seed sequences
Measurement: association by computational motif search

Genes (838):
TGFBR2, A1CF, MARCHF5, SETBP1, ASF1A, PHKA1, GPM6A, CD44, MCCD1, VDR, EEIG2, ZC3H13, CROT, KDM1B, LRIT1, UBE2B, CUX2, ZNF292, PDIK1L, SASH1, TMEM170B, ELAVL2, HIF1AN, MPC1, PLEKHS1,
PARP8, LRP2, NHLRC2, PRDM8, ARHGAP30, LATS2, ZBTB5, ASF1B, PRDM4, DYRK4, TSEN34, LEFTY1, TMTC2, ST3GAL5, RASSF2, FGD4, DCX, C2orf69, TOX, DPP8, DDHD1, LAMA3, RSBN1L, MTCH2, C9orf72,
SLC14A1, GALNT3, TIPARP, ATF6B, MTUS1, EDNRB, ZNRF3, SI, RAB11FIP5, RELA, ISM2, LHX6, ACTR8, PBX3, PLCL1, RDX, STK17B, MBD2, PAK5, ZNF473, SNRK, RSRC2, DUSP2, BTG1, SENP1,
UNC80, KAT2B, RAD18, LEFTY2, ASAP1, POLK, HIPK3, RPS6KA3, NR2C2, SHROOM1, GPR6, ZNF260, ZBTB11, DENND5B, TWF1, JPT1, ANKRD50, MKNK2, HMBOX1, NFYA, STRIP2, TRIP11, ZFYVE26, MYCN, AKAP5,
LCOR, GPR12, RALGDS, ATAD2, HS3ST4, TMEM100, ARHGEF17, PIP4K2A, RRAGD, PTPDC1, TNRC18, NCOA7, PRRG1, TRIM66, NFIB, EXPH5, ITFG1, RNF180, SSX2IP, MSANTD4, IRF2, DCAF12, TAGAP, SAR1B, WDR26,
KPNA2, ZNF25, FMR1, PCGF5, IFNLR1, GNPDA2, CMTR2, PBK, AHR, SYDE1, TIAM1, BCL6, RBL1, CXCL14, VSX1, FZD3, RSBN1, AMER2, VLDLR, ITGB3, CDCA7, DERL2, BNIP3L, SPOP, IRF9,
TRIM36, TFAP4, GPR146, MED12L, E2F5, RGMA, E2F7, PHC3, SYNC, FOXO3, WDCP, GALNT17, REST, PPARA, TP73, CFL2, TRAPPC14, CYP26B1, SRSF12, ISM1, GOLGA1, DYNLT3, PPP3R1, RYR2, RNF6,
PKD2, DCAF7, OTUD1, TIMP3, RGMB, ANO6, LCORL, UNK, INTS6, FYCO1, TLCD3A, RAB22A, POPDC1, JRKL, EIF2S1, LYST, IRAK4, PLAGL2, PDCD4, AHNAK, MNT, MXD1, MAP3K2, MFN2, ZNF566,
AK2, HAUS8, SUCO, ACBD5, ARID5B, PGBD5, ADRB1, ARHGEF3, USP42, SOS1, NOL4L, ZNF597, FOXL2, MKRN1, SLITRK3, PRR16, BCL6B, PFKP, SYNPO2, BARX2, UBN1, RBMS2, STX16, USP24, SLAIN2,
SAMD12, OXR1, FAM219B, TET1, NPAS3, SNX9, ZNF2, DMTF1, WDR37, UBE2W, CORIN, ZNF367, TCF7L1, DNAJA2, NR4A2, MYO1D, ITGB8, FBXL4, TP53INP1, SDC1, KIF26B, MLLT6, ZNF800, TAPT1, MCL1,
KMT5C, ZBTB33, HCFC2, UBE2Q2, FGD5, ZFPM2, ECT2, LMO3, TSHZ3, IPO7, PLEKHA3, NHLH2, ACSL6, FRMD4B, SRPRB, CXCL8, ZBTB21, REEP3, ST8SIA2, ESR1, SLC16A6, CRIM1, SLC22A23, MEF2C, CXCL12,
SIK1, SNX21, CNN1, NR2C1, SHCBP1, C2CD2, C3orf18, FOXJ3, SPRYD3, GUCY1A1, ZNF148, ITPRIPL2, SLC33A1, SNX8, NR2E1, ARHGEF10, HNRNPUL2, CDC23, IQSEC1, PCDH7, RPS6KA6, LUC7L2, EPHA2, HLF, DRD1,
MINK1, CAMTA1, YTHDF3, PTCHD1, CLIP4, TNKS2, POLQ, GGACT, ST3GAL1, LCLAT1, SLC39A6, TAOK2, TCEAL1, BAMBI, MARCHF8, ZBTB44, TMEM123, KCNJ8, SYTL4, CHN2, NTN4, PAM, FSTL5, NHSL3, SPOPL,
ZMYND11, HAUS6, TMUB2, TSHZ2, SUV39H1, GDF11, SMARCC2, CYBB, GNB5, LYSMD3, PAG1, UBE2J1, SLC40A1, RPS6KA1, PHACTR4, RND3, TMCC1, ABCA1, EGLN1, ADAMTS18, RELL1, WFS1, CTSA, ARHGEF7, GNG12,
KLF3, FOXF2, QTMAN, ZBTB7A, EFCAB5, TXNIP, SCN5A, CDC40, NECAP1, MMP24, PIGA, PALS1, ZC3H12C, GOLM2, ADAM9, CELF2, ZNF12, RAB8A, PPP6C, MEX3A, RABEP1, RTN1, ABHD3, RHOC, METAP1,
RASGEF1A, APP, PRMT6, SKIDA1, SH2D5, SMAD2, SCD5, ERI1, TARDBP, UNKL, FZD6, TNFAIP1, SNX5, RECK, TLX1, STXBP5L, NFATC3, SLC16A9, KCNMA1, ERICH3, IRAK2, KMT2C, WDR20, USP53, MAP3K1,
TRPV6, ARL4C, EMSY, PPP1R37, LHX8, PLSCR4, PDCD1LG2, AFF2, CIPC, ZNFX1, CORO2B, MRPS25, PTPN21, RSF1, CMPK1, HNRNPUL1, RAPGEFL1, INO80, GAB2, ARID4A, FBXO11, JAZF1, POLR3G, LEF1, GLIS3,
ASXL2, TRAPPC2, KLHL28, ESRP1, TRIM8, NHLRC3, SYAP1, PTGDR, TMEM64, ZKSCAN1, TLE4, SLC46A2, BORCS7, ARID4B, RNF216, TRPS1, GALNT10, SLC25A27, CRTC2, MBNL2, GPR180, PKN2, SS18L1, SRCIN1, RBM25,
TOX3, RAPGEF2, RNLS, ZDHHC8, IGDCC3, SLC16A12, SYDE2, ITGB4, DCUN1D1, FRMD4A, GPR137C, RB1CC1, PRRT2, TUSC3, ULK1, POU6F1, RIMKLA, SLC46A3, CHAF1A, AKTIP, TRIM44, MFAP3L, RORB, TMEM167A, IKZF2,
ZFPM1, NEK9, ANKRD13C, TP63, MYLK, BSCL2, BRMS1L, NKX3-1, CYBRD1, CUL3, TXLNA, PRDM16, STK38L, FAM78A, ZFTA, SLC35E1, ANKRD54, KIF3B, RNF38, TMEM25, KIAA1549, ASH1L, FAT4, ORMDL3, SQSTM1,
PAFAH2, FMNL3, QSER1, MIER3, MYT1L, ZNF180, HOXB13, BICRAL, UVRAG, MICAL3, CEP128, SPRED1, CCDC88A, TANC2, RAD23B, MCM3, ZBTB9, LMX1A, OCRL, UPF3A, RGL1, ZNF362, PKD1, LRP8, TBCEL,
ZNF385A, RETREG3, NELFE, CDK2, ATP2C1, RAB5C, FOXJ2, MBNL1, KREMEN1, DKK1, IMPG2, PFN2, AKT1, SLC49A4, P2RX4, SLC22A5, HDAC4, DPP3, TRIM2, AJUBA, TRIR, CPEB3, DAZAP2, SAMTOR, BCL11B,
RBM33, SLC2A4, PSD3, CCND2, GDA, GLS, IRX4, TVP23B, UBASH3B, OTUD7B, IRF2BP2, HOOK3, ARHGEF18, FGF9, ARHGAP29, CDK19, SCN2A, WIPF2, ZRANB1, RAB6A, BNC1, ANAPC16, HP1BP3, DNAJC27, ARL4A,
MAP3K14, KPNA1, PDK3, ENDOD1, EPHA5, CC2D1A, RPS6KA2, ZNF512B, HOXB3, RAPGEF5, YOD1, MTF1, ARHGAP24, PHYHIPL, PHLPP2, BAHD1, KLHL18, ACTR1B, TBC1D20, B4GALT6, KANSL1, SETD7, TET2, SYT14, TOB2,
KLHL15, DCDC2, TTPAL, TBC1D8B, BLCAP, FAM117A, OSTM1, ABRAXAS2, EZH1, NR2F2, SLC6A9, TUSC2, CPEB2, MARK2, CDV3, HIVEP2, TRHDE, RHO, TCF20, SYNRG, NFIA, ARX, APBB2, ZNF697, MIGA2,
AGFG2, ELOA, OSBPL5, HK1, INHBB, PHF6, MAP3K11, ALKBH5, PLAG1, TESK2, PAK2, ZBTB43, TET3, PURB, FBXO41, NAPEPLD, PPP1R10, NEUROD4, USP46, LRP4, UBE2R2, MSL1, JOSD1, TVP23C, AGO1,
CCNJ, PPARGC1B, TRAFD1, ZBTB41, BCL7A, WDR45, NCOA3, EFNB3, TNS1, OSBP2, RAB11A, SLC6A15, CREB5, MAP1B, HS2ST1, ASB1, CCND1, CPEB4, DPYSL5, PXYLP1, SIRPA, ZBTB18, ZNF436, CREBRF, BMPR2,
ZFP91, CUX1, ABI2, SNTB2, AP1M1, E2F1, CRK, KDM2A, WEE1, UTP25, NR4A3, TRERF1, SIPA1L3, VEGFA, UBE3A, MTMR3, CNNM3, CFAP44, DGKE, PEAK1, ALX4, AEBP2, FEM1C, TP53INP2, MBNL3,
ERO1B, ATG7, PPP1R9A, SNX30, PRKACB, ZMYM2, ZFHX4, ELK4, HEG1, RUBCN, GATAD2B, CYB561D1, E2F2, ZNF518A, ZBTB47, NRARP, ERBB4, STK40, MYRF, SP3, ZFP3, TAL1, PSEN1, APC, FOXP1,
FNDC3A, CORO2A, GIGYF1, SLC9A2, NNAT, EIF5, INO80D, ANKRD52, DNAJC9, TENT5C, KLF12, MYBL1, RUNX1, KSR2, CERS6, RUNX3, LYRM2, HMGXB3, MIB1, CAMSAP1, CDC25A, CREB1, PDLIM5, EFNB2, PTPRD,
LYPD6, FBXO10, UBN2, TTC9, KMT2A, LARP4, OPCML, FOXK2, PLXNA1, TTC33, ZNF862, PLEKHM1, BLTP3A, LIF, SBF1, BCAT1, AAK1, AGAP2, AGPS, TNRC6B, POU2F1, PCBP3, NUFIP2, HAPSTR1, TAOK1,
ATXN7L1, ANKRD13B, PLCXD3, ATP2B2, ACVR1C, EPHA7, DCUN1D5, GPC6, ABL2, GRHL2, YPEL2, KIAA0513, SLC24A2, BCL11A, ATXN1, EIF4B, CDH6, FAM168B, VAPA, DLGAP2, RAB11FIP1, TNRC6C, SBNO1, BNC2, CADM2,
IP6K1, PAN3, ZFX, E2F3, BTBD7, KLF13, UHMK1, ETV1, GFAP, RUNX2, ZNF652, DCANP1, KCNA1, ZNF236, NALF2, MAML1, PIK3R3, SCRT2, IGF2BP1, GATC, ST8SIA3, RORA, SLC38A1, BCL2L11, PRRX1,
FRS2, ZCCHC24, SEC62, HIP1, EEIG1, LONRF2, CTDSPL, MDM4, BTBD9, NLGN2, HIC2, CNOT6, ZDHHC9

Link: http://www.targetscan.org/cgi-bin/targetscan/vert_70/targetscan.cgi?mirg=hsa-miR-302c
